# BIOCARTA_WNT_LRP6_PATHWAY

Organism: Homo sapiens
Source: MSigDB 2026.2.Hs, BioCarta pathways

Wnt/LRP6 Signalling

Members (6):
DKK1, DKK2, FZD1, KREMEN2, WNT8A, WNT8B
